hereditary spastic paraplegia 45
Rattus norvegicus, Alliance of Genome Resources disease annotations

A hereditary spastic paraplegia that has material basis in mutation in the NT5C2 gene on chromosome 10q24.

Identifier: DOID:0110797
Synonyms: autosomal recessive spastic paraplegia 45; autosomal recessive spastic paraplegia type 45; autosomal recessive spastic paraplegia type 65; SPG45; SPG65
Parent terms: is a autosomal recessive disease; is a hereditary spastic paraplegia
Evidence codes: IEA electronic annotation

Associated genes (1):
- Nt5c2 (5'-nucleotidase, cytosolic II): implicated via orthology, IEA based on NT5C2 (Hsa)
